Organism: Homo sapiens
Source: DGIdb

Targets (12):
- CYP2A6 (cytochrome P450 family 2 subfamily A member 6): PharmGKB
- CYP2D6 (cytochrome P450 family 2 subfamily D member 6 (gene/pseudogene)): DTC
- F9 (coagulation factor IX): NCI
- CYP2C19 (cytochrome P450 family 2 subfamily C member 19): DTC
- CYP1A2 (cytochrome P450 family 1 subfamily A member 2): DTC
- PLG (plasminogen): NCI
- CYP3A4 (cytochrome P450 family 3 subfamily A member 4): DTC
- CYP2A13 (cytochrome P450 family 2 subfamily A member 13): PharmGKB
- BGLAP (bone gamma-carboxyglutamate protein): NCI
- CTSB (cathepsin B): NCI
- NFE2L2 (NFE2 like bZIP transcription factor 2): DTC
- CYP2C9 (cytochrome P450 family 2 subfamily C member 9): DTC

Compound: COUMARIN
